# cardiac muscle fiber

Organism: Homo sapiens
Source: Harmonizome dataset TISSUES Text-mining Tissue Protein Expression Evidence Scores
Set type: tissue
Association: protein-tissue associations from automated text-mining of biomedical literature
Measurement: association by text-mining

Cardiac muscle fibers contain one or sometimes two nuclei and myofibrils and are separated from one another by an intercalated disk; although striated, cardiac muscle fibers branch to form an interlacing network. (BRENDA Tissue and Enzyme Source Ontology, BTO_0002320)

Genes (143):
COLQ GJA5 HCN4 SCN5A DMD TNNT2 GJC1 GJA1 TPM1 KCNJ2 TNNI3 CYSLTR2 ENPEP KCNQ1 AURKA SCN1B CASQ2 MYBPH ADRA1D KCNC4 ABHD5 NEK6 TRPM4 SNTB1 HCN1
DNAH8 ACTC1 CNTN2 INA NPPA MGAM CTNNBIP1 IRX4 PCP4 DMPK RYR2 CASQ1 GSN NKX2-5 OAZ3 POLG DSP OPCML PLIN5 TNNT3 MATN2 INTU USO1 KCNE1 GATA4
HCN2 DAG1 UTRN TRIM63 VCL ANKRD1 DPP6 ECE1 OCA2 PLN NTM NOTCH1 EDN1 TNFRSF4 KCNA5 PKP1 NCBP1 NAV1 SCN2A KCNE2 VEZF1 ITPA DST DNM2 PNMA2
CALM3 CALM2 CALM1 TNNT1 NDP MSX2 NCS1 MTO1 NKX6-2 SGCD CACNA1H FKTN NRG1 CSAD KCNA4 SGCA UGP2 KCNJ5 MNT CASP8 EDNRA SERPINA5 PGD WNT7A CACNA1G
KCNH2 TTN IDH2 ADA WNT11 MYH6 GALP TBX3 KCNJ3 GJA4 B3GAT1 ETS2 F11R KCNJ8 PAH BBS2 PDSS1 MYL12A TBX5 CA2 NEB SCN4A SQSTM1 MYO5A CST4
ADO ACHE HADHA MYF6 HLA-DRB1 NF1 GLB1 OGDH SARS1 MEF2C CD2 AMD1 FBXO17 SCN3A MYOD1 GATA6 CHGA JUP
